# centromere clustering at the mitotic interphase nuclear envelope

Organism: Schizosaccharomyces pombe
Source: Gene Ontology annotations
Aspect: biological process
Evidence codes: EXP inferred from experiment; IMP mutant phenotype

The process in which chromatin, or kinetochores are anchored to the nuclear envelope. This process involves the microtubule cytoskeleton, and nuclear tethering factors and is responsible for the Rabl-like configuration of chromosomes in the interphase nuclei.

Genes annotated directly (7):
- lem2 (LEM domain nuclear inner membrane protein Heh1/Lem2): involved in, IMP PMID:26744419
- bqt4 (integral nuclear inner membrane protein Bqt4): involved in, IMP PMID:38825008
- pli1 (SUMO E3 ligase Pli1): involved in, IMP PMID:37970674
- mto1 (gamma tubulin complex linker Mto1): involved in, IMP PMID:17881496
- sad1 (protein Sad1): involved in, IMP PMID:23166349; EXP PMID:27889481
- slx8 (SUMO-targeted ubiquitin-protein ligase E3 Slx8): involved in, EXP (happens during single-celled organism vegetative growth phase) PMID:39786922
- csi1 (protein Csi1): involved in, IMP PMID:23166349; IMP PMID:25253718; IMP PMID:39833200

Identifier: GO:0072766
Synonyms: kinetochore clustering at the old mitotic spindle pole body
Parent terms: is a chromosome attachment to the nuclear envelope; is a centromere clustering; is a mitotic cell cycle process
